# protein localization to kinetochore involved in kinetochore assembly

Organism: Canis lupus familiaris
Source: Gene Ontology annotations
Aspect: biological process
Evidence codes: IBA biological aspect of ancestor; IEA electronic annotation

Any protein localization to kinetochore that is involved in kinetochore assembly.

Genes annotated directly (1):
- KNTC1 (kinetochore associated 1): involved in, IBA; IEA

Identifier: GO:1903394
Synonyms: protein localisation to kinetochore involved in kinetochore assembly
Parent terms: is a protein localization to kinetochore; part of kinetochore assembly
